Organism: Candida albicans SC5314
Source: Gene Ontology annotations
Aspect: cellular component
Evidence codes: IBA biological aspect of ancestor

Genes annotated directly: part of, IBA (6):
CDC54, MCM2, CDC47, MCM6, MCM3, CDC46

GO term: MCM complex
A hexameric protein complex required for the initiation and regulation of DNA replication.
Identifier: GO:0042555
Synonyms: mini-chromosome maintenance complex
Parent terms: is a protein-containing complex
